pontocerebellar hypoplasia type 11
Caenorhabditis elegans, Alliance of Genome Resources disease annotations

A pontocerebellar hypoplasia characterized by severely delayed psychomotor development with intellectual disability and poor speech, microcephaly, dysmorphic features, and pontocerebellar hypoplasia on brain imaging that has material basis in homozygous or compound heterozygous mutation in the TBC1D23 gene on chromosome 3q12.1-q12.2.

Identifier: DOID:0112324
Synonyms: PCH11
Parent terms: is a autosomal recessive disease; is a pontocerebellar hypoplasia
Evidence codes: IEA electronic annotation

Associated genes (1):
- tbc-1 (TBC1 domain family member 23): implicated via orthology, IEA based on TBC1D23 (Hsa)
